GO term: potassium channel activity
Species: Escherichia coli K-12
Database: Gene Ontology annotations
Description: Enables the energy-independent facilitated diffusion of a potassium ion through a transmembrane aqueous pore or channel.
Identifier: GO:0005267
Parent terms: is a monoatomic cation channel activity; is a potassium ion transmembrane transporter activity
Aspect: molecular function
Evidence codes: IBA biological aspect of ancestor; IDA direct assay; IMP mutant phenotype; ISA sequence alignment; ISS sequence or structural similarity

Genes annotated directly (5):
- kch (K(+) channel Kch): enables, IMP PMID:12220501; IBA; ISA PMID:8170937
- trkH (K(+) transporter TrkH): enables, ISS
- ydfJ (putative transporter YdfJ): enables, IDA PMID:21744086
- trkG (Na(+)-dependent K(+) transporter TrkG): enables, ISS
- trkA (NAD-binding component of Trk potassium transporters): enables, IBA
